Organism: Mus musculus
Source: miEAA, miRBase Seed family mature

microRNAs (1):
mmu-miR-802-3p

microRNA set: CGGAGAG
